# Staphylococcal Pneumonia

Organism: Rattus norvegicus
Source: Rat Genome Database disease ontology annotations
Evidence codes: IDA direct assay; ISO sequence orthology

Pneumonia caused by infections with bacteria of the genus STAPHYLOCOCCUS, usually with STAPHYLOCOCCUS AUREUS.

Genes annotated directly (15):
- Akt1 (AKT serine/threonine kinase 1): treatment, ISO PMID:23613163
- Cd86 (CD86 molecule): ISO PMID:20949109
- Cftr (CF transmembrane conductance regulator): ISO PMID:28289144
- Csf3 (colony stimulating factor 3): treatment, ISO PMID:10228098
- Fn1 (fibronectin 1): IDA PMID:12065530
- Ifnar1 (interferon alpha and beta receptor subunit 1): ISO PMID:19603548 | susceptibility, ISO PMID:19603548
- Il10 (interleukin 10): ISO PMID:22940620
- Il15 (interleukin 15): ISO PMID:18390740
- Il1b (interleukin 1 beta): ISO PMID:20065029
- Il33 (interleukin 33): ISO PMID:28401938
- Nod2 (nucleotide-binding oligomerization domain containing 2): ISO PMID:20493961
- Prkn (parkin RBR E3 ubiquitin protein ligase): ISO PMID:28663335
- Ptpn11 (protein tyrosine phosphatase, non-receptor type 11): ISO PMID:31782850 | severity, ISO PMID:31782850
- Ripk3 (receptor-interacting serine-threonine kinase 3): treatment, ISO PMID:25445964
- Sftpb (surfactant protein B): ameliorates, ISO PMID:20007532

Identifier: DOID:9001049
Synonyms: Staphylococcal Pneumonias; Staphylococcus Aureus Pneumonia; Staphylococcus Aureus Pneumonias
Parent terms: is a bacterial pneumonia; is a Staphylococcal Infections
